Organism: Rattus norvegicus
Source: Alliance of Genome Resources disease annotations
Evidence codes: IEA electronic annotation; IEP expression pattern

Associated genes (23):
- App (amyloid beta precursor protein): marker, IEP PMID:18723004
- Atp7a (ATPase copper transporting alpha): marker, IEP PMID:15637178
- C1qa (complement C1q A chain): marker, IEP PMID:18723004
- Crp (C-reactive protein): marker, IEP PMID:19730160
- Cst3 (cystatin C): marker, IEP PMID:18723004
- Fn1 (fibronectin 1): marker, IEP PMID:18723004
- Gpx1 (glutathione peroxidase 1): implicated via orthology, IEA based on GPX1 (Hsa) | marker, IEP PMID:7861256
- Gsr (glutathione-disulfide reductase): marker via orthology, IEA based on GSR (Hsa)
- Hamp (hepcidin antimicrobial peptide): marker, IEP PMID:22457245
- Hfe (homeostatic iron regulator): implicated via orthology, IEA based on HFE (Hsa)
- Hp (haptoglobin): marker via orthology, IEA based on HP (Hsa)
- Il6 (interleukin 6): marker, IEP PMID:18808386; IEP PMID:31524964
- Ireb2 (iron responsive element binding protein 2): marker, IEP PMID:18549630; IEP PMID:10095770
- Itga2 (integrin subunit alpha 2): implicated via orthology, IEA based on ITGA2 (Hsa)
- Kat5 (lysine acetyltransferase 5): marker, IEP PMID:18723004
- Mb (myoglobin): marker, IEP PMID:956378
- Pon1 (paraoxonase 1): marker via orthology, IEA based on PON1 (Hsa)
- Slc11a2 (solute carrier family 11 member 2): implicated via orthology, IEA based on smf-3 (Cel) | marker, IEP PMID:17116743
- Slc40a1 (solute carrier family 40 member 1): implicated via orthology, IEA based on slc40a1 (Dre)
- Slc4a1 (solute carrier family 4 member 1 (Diego blood group)): marker, IEP PMID:1317772
- Tf (transferrin): implicated via orthology, IEA based on TF (Hsa)
- Tfrc (transferrin receptor): marker via orthology, IEA based on TFRC (Hsa)
- Tnf (tumor necrosis factor): implicated via orthology, IEA based on TNF (Hsa)

Disease: iron deficiency anemia
A microcytic anemia that is characterized by pallor, fatigue, lightheadedness, and weakness and has material basis in low total body iron causing impaired synthesis of red blood cells.
Identifier: DOID:11758
Synonyms: iron deficiency anemias
Parent terms: is a hypochromic microcytic anemia; is a iron metabolism disease; is a nutritional deficiency disease
